Organism: Danio rerio
Source: FishEnrichr library GO Biological Process 2018
Set type: genes annotated to a Gene Ontology biological process

Genes (34):
- atg5 (ATG5 autophagy related 5 homolog (S. cerevisiae))
- becn1 (beclin 1, autophagy related)
- bmal1a (basic helix-loop-helix ARNT like 1a)
- ccsapb (centriole, cilia and spindle associated protein b)
- dusp6 (dual specificity phosphatase 6)
- ek1 (eph-like kinase 1)
- esrra (estrogen related receptor alpha)
- foxo3a (forkhead box O3A)
- gdf3 (growth differentiation factor 3)
- gsc (goosecoid)
- id2a (inhibitor of DNA binding 2a)
- id4 (inhibitor of DNA binding 4)
- kdm1a (lysine demethylase 1a)
- lrp1aa (low density lipoprotein receptor-related protein 1Aa)
- lrp1ab (low density lipoprotein receptor-related protein 1Ab)
- lypd6 (LY6/PLAUR domain containing 6)
- mcrip1 (MAPK regulated corepressor interacting protein 1)
- pip4k2aa (phosphatidylinositol-5-phosphate 4-kinase, type II, alpha a)
- rbms3 (RNA binding motif, single stranded interacting protein)
- ruvbl1 (RuvB-like AAA ATPase 1)
- ruvbl2 (RuvB-like AAA ATPase 2)
- s1pr2 (sphingosine-1-phosphate receptor 2)
- sfrp5 (secreted frizzled-related protein 5)
- shha (sonic hedgehog signaling molecule a)
- sox32 (SRY-box transcription factor 32)
- spns2 (SPNS lysolipid transporter 2, sphingosine-1-phosphate)
- sybu (syntabulin (syntaxin-interacting))
- taf3 (TAF3 RNA polymerase II, TATA box binding protein (TBP)-associated facto)
- tfpi2 (tissue factor pathway inhibitor 2)
- tgfb3 (transforming growth factor, beta 3)
- trip12 (thyroid hormone receptor interactor 12)
- vegfaa (vascular endothelial growth factor Aa)
- wnt2bb (wingless-type MMTV integration site family, member 2Bb)
- wnt8a (wingless-type MMTV integration site family, member 8a)

Gene list: regulation of multicellular organismal development (GO:2000026)
